Organism: Homo sapiens
Source: CellMarker 2.0
Tissue: Bronchiole
Condition: normal

Marker genes (1):
- MUC5AC (mucin 5AC, oligomeric mucus/gel-forming): experiment (PMID 34497273)

Cell type: Goblet cell, Bronchiole
Cell Ontology: CL:0000160
Papers: Smoking shifts human small airway epithelium club cells toward a lesser differentiated population. NPJ genomic medicine 2021 (PMID 34497273)
